PD133502
Homo sapiens, Probes & Drugs

Targets (5):
- HTR2A (5-hydroxytryptamine receptor 2A): biochemical pActivity 7.2; cellular pActivity 8.07
- HTR2C (5-hydroxytryptamine receptor 2C): biochemical pActivity 8.0
- SLC6A2 (solute carrier family 6 member 2): biochemical pActivity 7.11
- SLC6A3 (solute carrier family 6 member 3): biochemical pActivity 7.43
- SLC6A4 (solute carrier family 6 member 4): biochemical pActivity 7.85
